Organism: Homo sapiens
Source: Probes & Drugs

Targets (5):
- CYP3A4 (cytochrome P450 family 3 subfamily A member 4): biochemical pActivity 4.6
- TDP1 (tyrosyl-DNA phosphodiesterase 1): biochemical pActivity 4.6
- ALDH1A1 (aldehyde dehydrogenase 1 family member A1): biochemical pActivity 4.95
- TSHR (thyroid stimulating hormone receptor): biochemical pActivity 7.1
- ALOX15 (arachidonate 15-lipoxygenase): biochemical pActivity 5.1

Compound: Malaoxon
